Gene set: Lymphoid leukemia
Species: Homo sapiens
Database: Enrichr library DisGeNET
Set type: genes associated with a disease
Resource: https://www.disgenet.org

Genes (212):
ABCB1, ABL1, AFF4, AICDA, ALK, ANPEP, AQP9, ARHGAP24, ATF3, ATF4, ATM, ATN1, ATP11A, B3GAT1, BAALC, BACH2, BCL2, BCL6, BCR, BLNK, BMI1, BUB1, CASP10, CASP8, CCND2,
CD19, CD22, CD33, CD34, CD38, CD40, CD44, CDK2, CDKN2A, CDKN2B, CEACAM1, CEBPA, CFLAR, CLLS2, CLPTM1L, CMPK2, CNTNAP1, COL18A1, COMMD3-BMI1, CSF1R, CSF3, CTDSPL, CTLA4, CTSG, CXCL12,
CXCL8, CXCR4, DDIT3, DERL1, DLL1, DNTT, E2F1, EBP, EIF2AK2, EPHA1, EPHA3, ERG, ETS1, ETV6, EVPL, FANCB, FBXW7, FCER2, FES, FGFR1, FIP1L1, FLT3, FMN2, FOXO3, FPGS,
GFER, GFI1, GLIS2, GPM6A, GPM6B, GRB2, GSTK1, HOXA@, HOXB@, HOXC11, HOXC5, HPGDS, HSP90AA1, IFNB1, IFNG, IGFBP7, IGH, IGHV3-69-1, IGHV3OR16-7, IKZF1, IL10, IL11, IL15, IL16, IL1B,
IL24, IL2RA, IL3, IL6, IPCEF1, ISG20, JAK2, KDM2B, KLRC4-KLRK1, KLRK1, KMT2A, KRT7, LBX1, LCK, LOC102723407, LYL1, LYN, MECOM, MERTK, MIR155, MIR196A1, MIR196B, MLH1, MME, MPG,
MPL, MPO, MSE, MTHFR, MYADM, MYB, MYC, MYCN, MYH6, MYO6, MYOD1, NKX3-1, NNAT, NOTCH1, NOTCH3, NR3C1, NRP1, NUP98, ODC1, OPN1SW, PAX5, PBX1, PDGFRA, PGP, PKLR,
PLAT, PLD2, POT1, PPARA, PRMT5, PRTN3, PSMB6, PTEN, PTGS2, PTPN11, PTPRC, RAG1, RAP1GDS1, RARA, RBPJ, RPS14, RUNX1, RUNX1T1, SCLY, SERPINA6, SERPINE1, SIAH2, SIRT1, SIX6, SLC25A21,
SLC3A2, SLCO6A1, SMPD3, SOX11, SPP1, STAT3, SYK, TAL1, TBC1D9, TBL1XR1, TCF3, TERT, THPO, TLR4, TLR9, TLX1, TLX3, TMEM132D, TNF, TNFSF13, TOP1, TP53, TP53BP2, TP73, TPMT,
TRBV20OR9-2, TRIM33, TYK2, UCN, UHRF1, WNT9A, WT1, YY1, ZAP70, ZEB1-AS1, ZFP36L1, ZFP36L2
